Disease: Hepatolenticular Degeneration
Species: Homo sapiens
Database: DisGeNET, all sources
UMLS: C0019202
Class: Disease or Syndrome

Score 0.3 or more (24):
ATP7B, ANXA5, CP, APOE, PRNP, AHCY, IL6, LOX, TNF, IL10, LOXL2, A2M, ASMT, BHMT, CAMK2A, CXCL8, NDUFB7, PPP3CA, PPP3CB, SNCA, TIMP1, SDHAF2, ANKS1B, HAMP

Score 0.1 to 0.3 (6):
- ATP7A (ATPase copper transporting alpha)
- CYP27B1 (cytochrome P450 family 27 subfamily B member 1)
- HMGCR (3-hydroxy-3-methylglutaryl-CoA reductase)
- SMPD1 (sphingomyelin phosphodiesterase 1)
- ATOX1 (antioxidant 1 copper chaperone)
- ESD (esterase D)

Score below 0.1, mostly text-mined (116):
COMMD1, HFE, ALB, SLC31A1, GPT, TP53, MBD6, AFM, ARSA, BDNF, FXN, G6PD, GCH1, IL1B, MBD1, SERPINA1, PNOC, GTF2A1L, STON1, PANK2, STON1-GTF2A1L, SERPINA3, ACACA, ALPP, AMELX,
XIAP, ATHS, BRAF, CALCR, CAT, CFTR, CLU, SLC31A2, CRK, CRP, MAPK14, CTNNB1, DBH, ACE, DDIT3, DMD, DMRT1, DNAH8, DRD2, GAST, GALNS, GLUL, GPX1, GRM5, FOXA1,
FOXA2, HNF4A, IL1A, IL1R1, IL1RN, IL2, IL13, IDO1, KDR, LTA, MT1X, MTF1, MTHFR, NDUFAB1, SLC11A2, OPA1, PAH, ABCB1, PPARG, MAPK1, MAPK8, PROP1, RB1, RXRA, SLPI,
SOD2, SPG7, THRB, TXN, TYR, VCAM1, VEGFA, BEST1, XRCC5, AIMP2, PRC1, XPR1, GRAP2, BMS1, CCS, AHSA1, CCL27, PDCD10, FNDC3A, TBC1D9, SLC39A14, RNF19A, CHMP2B, ATRNL1, POLDIP2,
SLC17A5, PDLIM3, ZDHHC2, GOLM1, IL23A, INO80, NAT10, RBPJP4, IGAN1, CPAT1, SLC39A8, PAGR1, ASRGL1, DNAJC5, PNPLA3, VMA22
